Phenotype: histone H3K4 trimethyltransferase activity
Species: Danio rerio
Database: ZFIN single-gene phenotypes, by affected structure or process
Description: Catalysis of the reaction: L-lysyl4-[histone H3] + 3 S-adenosyl-L-methionine = 2 H+ + N6,N6-trimethyl-L-lysyl4-[histone H3] + 3 S-adenosyl-L-homocysteine. This reaction is the successive addition of three methyl groups to the unmethylated lysine residue at position 4 of histone H3, producing histone H3K4me3.
Identifier: GO:0140999
Synonyms: histone H3K4 trimethylase activity; histone lysine N-trimethyltransferase activity (H3-K4 specific)
Parent terms: is a histone H3K4 methyltransferase activity
Aspect: molecular function

Genes whose perturbation gives this phenotype (1):
- pcgf1 (polycomb group ring finger 1): (decreased occurrence) WT + MO1-pcgf1 ZDB-PUB-210213-15
